Organism: Homo sapiens
Source: CellMarker 2.0
Tissue: Endometrium
Condition: Endometrial Cancer

Marker genes (5):
- KRT18 (keratin 18): experiment (PMID 34233737)
- KRT15 (keratin 15): experiment (PMID 34233737)
- EPCAM (epithelial cell adhesion molecule): experiment (PMID 34233737)
- KRT5 (keratin 5): experiment (PMID 34233737)
- KRT19 (keratin 19): experiment (PMID 34233737)

Cell type: Epithelial cell, Endometrium, Endometrial Cancer
Cell Ontology: CL:0000066
Papers: Single-cell transcriptomic analysis of endometriosis provides insights into fibroblast fates and immune cell heterogeneity. Cell & bioscience 2021 (PMID 34233737)
